Cell type: Conventional dendritic cell(cDC), Peripheral blood
Species: Mus musculus
Database: CellMarker 2.0
Cell Ontology: CL:0000990
Papers: Therapeutic potential of lipids obtained from γ-irradiated PBMCs in dendritic cell-mediated skin inflammation. EBioMedicine 2020 (PMID 32403085)
Tissue: Peripheral blood
Condition: normal

Marker genes (2):
- Cd1d1 (CD1d1 antigen): experiment (PMID 32403085)
- Itgax (integrin alpha X): experiment (PMID 32403085)
